response to cold
Pseudomonas aeruginosa PAO1, Gene Ontology annotations

Any process that results in a change in state or activity of a cell or an organism (in terms of movement, secretion, enzyme production, gene expression, etc.) as a result of a cold stimulus, a temperature stimulus below the optimal temperature for that organism.

Identifier: GO:0009409
Parent terms: is a response to stress; is a response to temperature stimulus
Child terms with annotated genes: cellular response to cold (1)
Aspect: biological process
Evidence codes: IBA biological aspect of ancestor; IEA electronic annotation

Genes annotated directly (2):
- PA2840 (ATP-dependent RNA helicase): involved in, IBA
- typA (regulatory protein TypA): involved in, IEA
